Gene set: KCNJ4
Species: Homo sapiens
Database: Harmonizome dataset Pathway Commons Protein-Protein Interactions
Description: potassium channel, inwardly rectifying subfamily J, member 4. Several different potassium channels are known to be involved with electrical signaling in the nervous system. One class is activated by depolarization whereas a second class is not. The latter are referred to as inwardly rectifying K+ channels, and they have a greater tendency to allow potassium to flow into the cell rather than out of it. This asymmetry in potassium ion conductance plays a key role in the excitability of muscle cells and neurons. The protein encoded by this gene is an integral membrane protein and member of the inward rectifier potassium channel family. The encoded protein has a small unitary conductance compared to other members of this protein family. Two transcript variants encoding the same protein have been found for this gene. [provided by RefSeq, Jul 2008] (NCBI Entrez Gene Database, 3761)
Link: http://www.ncbi.nlm.nih.gov/gene/3761
Set type: interacting protein
Association: protein-protein associations from low-throughput or high-throughput protein-protein interaction data
Measurement: association by data aggregation

Genes (15):
- APBA1 (amyloid beta precursor protein binding family A member 1)
- CASK (calcium/calmodulin dependent serine protein kinase)
- DLG1 (discs large MAGUK scaffold protein 1)
- DLG2 (discs large MAGUK scaffold protein 2)
- DLG4 (discs large MAGUK scaffold protein 4)
- DMD (dystrophin)
- GNGT2 (G protein subunit gamma transducin 2)
- IL16 (interleukin 16)
- KCNJ2 (potassium inwardly rectifying channel subfamily J member 2)
- LIN7A (lin-7 cell polarity scaffold A)
- LIN7B (lin-7 cell polarity scaffold B)
- LIN7C (lin-7 cell polarity scaffold C)
- PRKCA (protein kinase C alpha)
- PRKCD (protein kinase C delta)
- SNTA1 (syntrophin alpha 1)
